# B cell, Skin

Organism: Homo sapiens
Source: CellMarker 2.0
Tissue: Skin
Condition: normal

Marker genes (14):
- FCER2 (Fc epsilon receptor II): reported as CD23; experiment (PMID 33658999, 34061047)
- ITGAX (integrin subunit alpha X): experiment (PMID 33658999)
- MS4A1A: experiment (PMID 34042322)
- JCHAIN (joining chain of multimeric IgA and IgM): experiment (PMID 33548397)
- CD79A (CD79a molecule): experiment (PMID 33053333, 34042322, 34380039, 35013299)
- TBX21 (T-box transcription factor 21): experiment (PMID 33658999)
- IGHD (immunoglobulin heavy constant delta): experiment (PMID 33658999)
- CD27 (CD27 molecule): experiment (PMID 33658999, 34061047)
- IL4R (interleukin 4 receptor): experiment (PMID 34061047)
- IGHG1 (immunoglobulin heavy constant gamma 1 (G1m marker)): experiment (PMID 33658999)
- IL17B (interleukin 17B): reported as IL-20; experiment (PMID 33548397)
- MS4A1 (membrane spanning 4-domains A1): reported as CD20; experiment (PMID 33053333, 33963011, 34103353, 35003119, 35013299)
- CR2 (complement C3d receptor 2): reported as CD21; experiment (PMID 34103353)
- CD19 (CD19 molecule): experiment (PMID 31345789, 33963011, 34363841)

Cell Ontology: CL:0000236
Papers: Epigenomics and Single-cell Sequencing Define a Developmental Hierarchy in Langerhans Cell Histiocytosis. Cancer discovery 2019 (PMID 31345789) | Second-Strand Synthesis-Based Massively Parallel scRNA-Seq Reveals Cellular States and Molecular Features of Human Inflammatory Skin Pathologies. Immunity 2020 (PMID 33053333) | Epithelialized tunnels are a source of inflammation in hidradenitis suppurativa. The Journal of allergy and clinical immunology 2021 (PMID 33548397) | CD52 Is Elevated on B cells of SLE Patients and Regulates B Cell Function. Frontiers in immunology 2021 (PMID 33658999) | Predicting anti-PD-1 responders in malignant melanoma from the frequency of S100A9+ monocytes in the blood. Journal for immunotherapy of cancer 2021 (PMID 33963011) | Expansion of Fcγ Receptor IIIa-Positive Macrophages, Ficolin 1-Positive Monocyte-Derived Dendritic Cells, and Plasmacytoid Dendritic Cells Associated With Severe Skin Disease in Systemic Sclerosis. Arthritis & rheumatology (Hoboken, N.J.) 2021 (PMID 34042322) | Single-cell immunophenotyping of the skin lesion erythema migrans identifies IgM memory B cells. JCI insight 2021 (PMID 34061047) | Heterogeneity in tertiary lymphoid structure B-cells correlates with patient survival in metastatic melanoma. Journal for immunotherapy of cancer 2021 (PMID 34103353)
